regulation of DNA replication
Homo sapiens, Harmonizome dataset GO Biological Process Annotations 2023

Any process that modulates the frequency, rate or extent of DNA replication. (Gene Ontology, GO_0006275)

Link: http://amigo.geneontology.org/amigo/term/GO_0006275
Set type: biological process
Association: gene-biological process associations from curated gene annotations
Measurement: association by literature curation

Genes (76):
- ACTL6A (actin like 6A)
- ACTR5 (actin related protein 5)
- ACTR8 (actin related protein 8)
- ACVRL1 (activin A receptor like type 1)
- ANKRD17 (ankyrin repeat domain 17)
- ATAD5 (ATPase family AAA domain containing 5)
- ATR (ATR checkpoint kinase)
- BAZ1A (bromodomain adjacent to zinc finger domain 1A)
- BCAR3 (BCAR3 adaptor protein, NSP family member)
- BLM (BLM RecQ like helicase)
- BRPF3 (bromodomain and PHD finger containing 3)
- CCDC88A (coiled-coil and HOOK domain protein 88A)
- CCNA2 (cyclin A2)
- CDC6 (cell division cycle 6)
- CDT1 (chromatin licensing and DNA replication factor 1)
- CHRAC1 (chromatin accessibility complex subunit 1)
- CTC1 (CST telomere replication complex component 1)
- DHX9 (DExH-box helicase 9)
- DNA2 (DNA replication helicase/nuclease 2)
- DSCC1 (DNA replication and sister chromatid cohesion 1)
- EGF (epidermal growth factor)
- EGFR (epidermal growth factor receptor)
- EHMT2 (euchromatic histone lysine methyltransferase 2)
- ENPP7 (ectonucleotide pyrophosphatase/phosphodiesterase 7)
- EREG (epiregulin)
- ESCO1 (establishment of sister chromatid cohesion N-acetyltransferase 1)
- ESCO2 (establishment of sister chromatid cohesion N-acetyltransferase 2)
- FAF1 (Fas associated factor 1)
- FBXO5 (F-box protein 5)
- GDF2 (growth differentiation factor 2)
- GLI1 (GLI family zinc finger 1)
- GLI2 (GLI family zinc finger 2)
- GMNC (geminin coiled-coil domain containing)
- GMNN (geminin DNA replication inhibitor)
- GTPBP4 (GTP binding protein 4)
- ING5 (inhibitor of growth family member 5)
- INO80 (INO80 complex ATPase subunit)
- INO80B (INO80 complex subunit B)
- INO80C (INO80 complex subunit C)
- INO80D (INO80 complex subunit D)
- INO80E (INO80 complex subunit E)
- JADE1 (jade family PHD finger 1)
- JADE2 (jade family PHD finger 2)
- JADE3 (jade family PHD finger 3)
- KAT7 (lysine acetyltransferase 7)
- MCIDAS (multiciliate differentiation and DNA synthesis associated cell cycle protein)
- MCRS1 (microspherule protein 1)
- MEAF6 (MYST/Esa1 associated factor 6)
- NFRKB (nuclear factor related to kappaB binding protein)
- NPM2 (nucleophosmin/nucleoplasmin 2)
- NUCKS1 (nuclear casein kinase and cyclin dependent kinase substrate 1)
- OBI1 (ORC ubiquitin ligase 1)
- ORC3 (origin recognition complex subunit 3)
- ORC5 (origin recognition complex subunit 5)
- PCNA (proliferating cell nuclear antigen)
- PDS5A (PDS5 cohesin associated factor A)
- POLE3 (DNA polymerase epsilon 3, accessory subunit)
- PPP2CA (protein phosphatase 2 catalytic subunit alpha)
- PPP2R1A (protein phosphatase 2 scaffold subunit Aalpha)
- RAD17 (RAD17 checkpoint clamp loader component)
- RBBP6 (RB binding protein 6, ubiquitin ligase)
- RUVBL1 (RuvB like AAA ATPase 1)
- RUVBL2 (RuvB like AAA ATPase 2)
- S100A11 (S100 calcium binding protein A11)
- SLFN11 (schlafen family member 11)
- SMARCA5 (SNF2 related chromatin remodeling ATPase 5)
- SMC3 (structural maintenance of chromosomes 3)
- STON1 (stonin 1)
- TERF1 (telomeric repeat binding factor 1)
- TFPT (TCF3 fusion partner)
- TSPYL2 (TSPY like 2)
- UCHL5 (ubiquitin C-terminal hydrolase L5)
- USP37 (ubiquitin specific peptidase 37)
- WAPL (WAPL cohesin release factor)
- YY1 (YY1 transcription factor)
- ZBTB38 (zinc finger and BTB domain containing 38)
